Organism: Homo sapiens
Source: Enrichr library Rummagene transcription factors
Set type: gene sets mined from supplementary tables of open-access papers
Resource: https://rummagene.com/

Genes (66):
- ITGB1 (integrin subunit beta 1)
- ANXA2P2 (annexin A2 pseudogene 2)
- CLU (clusterin)
- PKM (pyruvate kinase M1/2)
- IKBKE (inhibitor of nuclear factor kappa B kinase subunit epsilon)
- RUNX2 (RUNX family transcription factor 2)
- PTGER4 (prostaglandin E receptor 4)
- LGALS1 (galectin 1)
- CYP1A1 (cytochrome P450 family 1 subfamily A member 1)
- ROCK2 (Rho associated coiled-coil containing protein kinase 2)
- TAL1 (TAL bHLH transcription factor 1, erythroid differentiation factor)
- CYB561A3 (cytochrome b561 family member A3)
- SASH1 (SAM and SH3 domain containing 1)
- EPAS1 (endothelial PAS domain protein 1)
- BMP2 (bone morphogenetic protein 2)
- DLL4 (delta like canonical Notch ligand 4)
- FMR1 (fragile X messenger ribonucleoprotein 1)
- FBXW7 (F-box and WD repeat domain containing 7)
- SNAI1 (snail family transcriptional repressor 1)
- DDX25 (DEAD-box helicase 25)
- HSP90B1 (heat shock protein 90 beta family member 1)
- ALB (albumin)
- GNA12 (G protein subunit alpha 12)
- MAPK8 (mitogen-activated protein kinase 8)
- NFAT5 (nuclear factor of activated T cells 5)
- SREBF1 (sterol regulatory element binding transcription factor 1)
- DGCR8 (DGCR8 microprocessor complex subunit)
- ILF3 (interleukin enhancer binding factor 3)
- LCN2 (lipocalin 2)
- PPARD (peroxisome proliferator activated receptor delta)
- CIP2A (cellular inhibitor of PP2A)
- TGFB2 (transforming growth factor beta 2)
- GNAQ (G protein subunit alpha q)
- PDGFB (platelet derived growth factor subunit B)
- PARP1 (poly(ADP-ribose) polymerase 1)
- TWIST2 (twist family bHLH transcription factor 2)
- YY1 (YY1 transcription factor)
- CX3CL1 (C-X3-C motif chemokine ligand 1)
- WNT5A (Wnt family member 5A)
- SUMO3 (small ubiquitin like modifier 3)
- HOXA4 (homeobox A4)
- MRTFA (myocardin related transcription factor A)
- HOXC8 (homeobox C8)
- E2F1 (E2F transcription factor 1)
- IRF6 (interferon regulatory factor 6)
- CYP1B1 (cytochrome P450 family 1 subfamily B member 1)
- INSR (insulin receptor)
- HDAC1 (histone deacetylase 1)
- HSP90B2P (heat shock protein 90 beta family member 2, pseudogene)
- PPARG (peroxisome proliferator activated receptor gamma)
- MEN1 (menin 1)
- CPT1B (carnitine palmitoyltransferase 1B)
- SHH (sonic hedgehog signaling molecule)
- DDX5 (DEAD-box helicase 5)
- NDRG1 (N-myc downstream regulated 1)
- LIF (LIF interleukin 6 family cytokine)
- KDM3A (lysine demethylase 3A)
- WT1 (WT1 transcription factor)
- ERBB4 (erb-b2 receptor tyrosine kinase 4)
- RHOA (ras homolog family member A)
- NRF1 (nuclear respiratory factor 1)
- AREG (amphiregulin)
- NOTCH3 (notch receptor 3)
- RUNX1 (RUNX family transcription factor 1)
- BTG2 (BTG anti-proliferation factor 2)
- ANXA2 (annexin A2)

Set: PMC10313373-jci-133-164637-s072.pdf-42-NFYA NFYA
Study: PMC10313373
